Organism: Caenorhabditis elegans
Source: WormEnrichr library GO Biological Process GeneRIF
Set type: genes linked to the term through PubMed papers that mention both

Genes (14):
dapk-1, dhrs-4, dhs-13, dsh-2, eps-8, let-23, let-99, lgl-1, mig-5, pinn-1, pmk-1, pph-6, sydn-1, zif-1

Set: positive regulation of cellular protein localization (GO:1903829)
